Kinase: CSNK2A2 (casein kinase 2 alpha 2)
Species: Homo sapiens
Database: KEA3, mentha library
Content: binding partners from mentha

Interacting proteins (215):
ABCA1 ADH1A AIM2 ARHGAP39 ARL6IP4 ARRB2 ASCC1 ASH2L ASL AUTS2 BCAS2 BCL7B BCLAF1 BCR BHLHE40 BHLHE41 BRD2 BRF1 BTF3 CAMSAP2 CBX2 CBX4 CCDC59 CCHCR1 CCNL1
CCNL2 CDC25C CDC37 CDC5L CDK11A CDK11B CDK16 CEP170 CEPT1 CFAP97 CHEK2 COIL COL5A1 CREBBP CRYZ CSNK2A1 CSNK2B CTDP1 DCAF7 DCPS DDX41 DDX54 DEK DELEC1 DPF3
DPP9 DPY30 DSC2 EFCAB14 EIF2B2 EIF3B EIF3F EIF3H EIF3J EMSY EPB41L3 FBRS FBRSL1 FGF1 FGF2 FXR2 GALNT8 GCFC2 GPATCH2 GPATCH2L GPC4 GTPBP4 H1-2 HADHA HADHB
HAGHL HDAC6 HEXIM1 HEXIM2 HIRIP3 HLX HPS5 HSP90AA1 HSP90B1 HUWE1 IFI16 IFT88 JPH4 JUN KDM1A KIF1B KIF5C KLF1 KMT2A KSR1 LAMC3 LUC7L LUC7L2 MAF1 MAK16
MAP1LC3A MAPK8 MED21 MED23 MED6 MEN1 MEPCE MGMT MLX NCKIPSD NDE1 NIFK NKAP NKTR NOLC1 NOP53 NR1D2 NRP1 NUCLEOLIN P4HB PAF1 PBK PCGF3 PCGF5 PCGF6
PDZK1 PHRF1 PICK1 PIN1 PIP4K2A PIP4K2B PIP4K2C PITPNM1 PLRG1 PNN POLR2E POP1 PPP1R15A PRMT1 PRPF19 PRPF40A PRR14L PRRC2C PTEN PTPN21 PTPN4 RABEP1 RBBP5 RBM10 RELA
REPS2 RING1 RNF111 RNF113A RNF2 RNGTT RNPS1 RPA1 RPA2 RPA3 RRP1B RSRC1 RYBP SAP18 SAP30BP SDAD1 SDC2 SF1 SIRT1 SIRT7 SLBP SMURF1 SNX6 SOX2 SQSTM1
SREK1IP1 SRRM1 SUPT5H SURF6 SYNM TAF1D TCOF1 TERF1 TERF2 TGM2 THRAP3 TMEM126A TOP1 TOP2A TP53 TRIM41 TSPYL2 TTC3 TTLL12 TTLL7 UBC UBE2E3 VSX1 VSX2 WDR46
WDR48 WDR5 WWOX XPC YAF2 ZC3H18 ZCCHC17 ZMYND8 ZNF106 ZNF219 ZNF592 ZNF670 ZNF687 ZNHIT3 ZSCAN5A
